Organism: Mus musculus
Source: Alliance of Genome Resources disease annotations
Evidence codes: IEA electronic annotation

Associated genes (1):
- Vax1 (ventral anterior homeobox 1): implicated via orthology, IEA based on VAX1 (Hsa)

Disease: syndromic microphthalmia 11
A syndromic microphthalmia characterized by microphthalmia, cleft lip and palate, and agenesis of the corpus callosum that has material basis in homozygous or compound heterozygous mutation in VAX1 on chromosome 10q25.3.
Identifier: DOID:0111804
Synonyms: MCOPS11; VAX1-RELATED CONDITION
Parent terms: is a syndromic microphthalmia
